Organism: Homo sapiens
Source: Harmonizome dataset Pathway Commons Protein-Protein Interactions
Set type: interacting protein
Association: protein-protein associations from low-throughput or high-throughput protein-protein interaction data
Measurement: association by data aggregation

Genes (214):
RPL4, GNL3, HNRNPU, PSIP1, MYH14, PARP1, ILF2, RPS12, GLYR1, CAPZB, HSPD1, GOLGA2, RPL5, HSPA5, ARSB, DDX21, RPL7A, DHX9, EIF4G3, RPL8, EWSR1, RPS15A, DHX15, SLC25A5, GTPBP4,
RPL3, HNRNPM, UTP3, SUPT16H, RPL13, G3BP2, HNRNPA0, RBBP7, FLNA, SPTAN1, MYL6, COPS6, ATP5F1B, AIFM1, RUVBL1, MYBBP1A, RPS24, PRP4K, UBB, WDR36, POP1, SPTBN1, TOP2A, EPB41L5, HNRNPUL1,
RPL22, THRAP3, SRPK1, RPL36A, LYAR, RPLP0, INTS1, HNRNPA1L2, RBMX, HNRNPK, U2AF2, DDX50, MYO1C, HNRNPAB, NUMA1, UPF1, DNAH2, DBN1, DDX3X, RPL10A, DHX30, TCOF1, DDX18, NUCLEOLIN, RPS16,
RPL36, RPS14, RPS20, MYH9, DNAJB11, RPS26, ATAD3A, AKAP8, FUS, NOP58, SRSF1, RPS9, G3BP1, CHD4, LUZP2, ACTC1, BCLAF1, DECR1, RPL23A, SRSF2, RPL18, MKI67, TF, RPS2, AHNAK,
EP400, HNRNPR, DDX5, RPL18A, UBTF, SRRM2, NAT10, GNB1, RPL24, HDAC1, RPL15, JUP, RPL27A, RPS13, RPN1, SCYL2, MIDEAS, FMR1, RBM14, STAU1, RPL6, UBC, SRSF6, RBM28, MYO1B,
RPL17, RPS3A, HNRNPF, HNRNPA2B1, MRPS9, TRIP12, TFRC, DEK, BRI3BP, PELP1, HSPA8, MTDH, ACTB, GNB2, UBAP2L, RPS23, DDX17, GSN, TOP1, RPL19, ACTR3, PPP1CA, PABPC1, NOP2, CAPRIN1,
ILF3, RPSA, RPL11, HACD3, HNRNPA1, IQGAP1, HNRNPA3, ACTR2, NPM1, GNB4, RPS3, SRSF7, EFTUD2, HDAC2, RPL10, ALKBH7, RPN2, RPS4X, YBX1, ESR1, YTHDF2, LARP1, RPL14, HNRNPD, UNC45A,
NUP153, RPL13A, FTSJ3, ACTN1, RBM39, RPL36AL, LARP4, EIF4G1, RSL1D1, CLTC, DDX27, RPS6, FLNB, RPL7, YBX3, TOP2B, HSPA9, LUC7L3, GNL2, SNRPD1, NOP56, RUVBL2, SRRM1, EIF4A1, RPS8,
LACTB, RRP12, DDX54, SHOC2, RBBP4, HSPA1B, TBL2, RPL37A, SRPK2, AP2M1, PRKDC, PGAM5, MYO6, DKC1

Gene set: ATP9A
ATPase, class II, type 9A.  (NCBI Entrez Gene Database, 10079)
Link: http://www.ncbi.nlm.nih.gov/gene/10079
